Gene set: synaptic vesicle targeting (GO:0016080)
Species: Drosophila melanogaster
Database: FlyEnrichr library GO Biological Process GeneRIF Predicted zscore
Set type: genes predicted for the term from their co-expression with genes already linked to it

Genes (147):
2mit, AstC-R1, shakB, ps, RabX4, tutl, Ddc, Shal, Plc21C, Vha100-1, shi, Lrp4, Cam, Sh, side, Lar, 5-HT2B, Nf1, eIF4EHP, Snap25, cpx, Lrrk, Cow, Tusp, wrd,
qvr, norpA, Alk, Nep3, shep, sgg, Tace, DopEcR, futsch, Synj, jeb, Tob, chn, sns, Dscam2, Syt4, Actbeta, Galphao, toy, Syt1, miple1, Rbp, Pka-C1, sNPF, pan,
rut, elav, Zyx, Appl, Nlg3, unc-13, cpo, Hs3st-A, Atg1, fred, Aplip1, Gad1, nSyb, brp, ctp, Hr3, robo3, rdgB, List, FMRFaR, alphaSnap, Rbfox1, Sema1a, CRMP, nwk,
Galphaq, Pdfr, Dh44-R1, unc79, rg, Drep3, slgA, TkR99D, aPKC, ninaB, stmA, Csp, Syn, cmpy, pHCl-1, Hs3st-B, lap, ths, mGluR, Gfrl, Cds, tow, 5-HT1A, TkR86C, fwe,
Pur-alpha, inaE, Rh7, dnc, Atpalpha, CadN, comt, Nlg2, Sxl, csw, ewg, hook, Oamb, unc-104, Ace, Lis-1, dlg1, Octalpha2R, Pde6, AGO1, Ten-a, Pvf3, ey, RhoGAPp190, mei-P26,
Dap160, wit, Klp64D, tau, Dop1R2, beat-Ia, 5-HT7, Csas, Ae2, Cadps, CaMKII, Schip1, Rab3, Ggamma1, eys, Sik2, pre-mod(mdg4)-AD, CASK, bun, Dop1R1, bchs, Nrx-1
